# X-linked deafness 4

Organism: Homo sapiens
Source: Rat Genome Database disease ontology annotations
Evidence codes: EXP inferred from experiment; IAGP association of genotype and phenotype; ISS sequence or structural similarity

An X-linked nonsyndromic deafness characterized by progressive hearing loss with postlingual onset and earlier onset in males compared to females that has material basis in mutation in the SMPX gene on chromosome Xp22.12.

Genes annotated directly (1):
- SMPX (small muscle protein X-linked): EXP from CTD; IAGP from ClinVar; IAGP from OMIM; 3 more

Identifier: DOID:0111735
Synonyms: Deafness, Nonsyndromic Sensorineural Progressive 6; DFN6; DFNX4; HEARING LOSS, X-LINKED 4; progressive X-linked deafness 6
Parent terms: is a X-linked nonsyndromic deafness
